GO term: isoquinoline alkaloid metabolic process
Species: Canis lupus familiaris
Database: Gene Ontology annotations
Description: The chemical reactions and pathways involving isoquinoline alkaloids, alkaloid compounds that contain bicyclic N-containing aromatic rings and are derived from a 3,4-dihydroxytyramine (dopamine) precursor that undergoes a Schiff base addition with aldehydes of different origin.
Identifier: GO:0033076
Synonyms: isoquinoline alkaloid metabolism
Parent terms: is a alkaloid metabolic process
Child terms with annotated genes: morphine metabolic process (1); isoquinoline alkaloid catabolic process (1)
Aspect: biological process
Evidence codes: IEA electronic annotation

Genes annotated directly (1):
- CYP2D6: involved in, IEA

Further genes annotated to more specific terms (1):
- CES2 (carboxylesterase 2)
